Senior-Loken syndrome 5
Homo sapiens, GenCC gene-disease validity submissions

Identifier: MONDO:0012225

Genes (1):
- IQCB1 (IQ motif containing B1): definitive (autosomal recessive, Ambry Genetics); strong (autosomal recessive, Labcorp Genetics (formerly Invitae)) PMID:15723066 PMID:20881296; strong (autosomal recessive, PanelApp Australia) PMID:15723066 PMID:20881296; definitive (autosomal recessive, Natera)
